Organism: Arabidopsis thaliana
Source: Gene Ontology annotations
Aspect: biological process
Evidence codes: IBA biological aspect of ancestor; IDA direct assay; IEA electronic annotation; IMP mutant phenotype; TAS traceable author statement

Genes annotated directly (21):
- AT5G51310 (2-oxoglutarate (2OG) and Fe(II)-dependent oxygenase superfamily protein): acts upstream of or within, IDA PMID:7630935
- GA1 (Terpenoid cyclases/Protein prenyltransferases superfamily protein): acts upstream of or within, IDA PMID:7994182; IMP PMID:7994182 | involved in, IBA; IEA
- GA3OX3: involved in, IBA; IEA
- CTR1 (Protein kinase superfamily protein): acts upstream of or within, IMP PMID:17389366
- MYB62 (myb domain protein 62): acts upstream of or within, IMP PMID:19529828
- GA3OX1: acts upstream of or within, TAS PMID:15923331; IMP PMID:2236013 | involved in, IBA; IEA
- GA20OX3: acts upstream of or within, TAS PMID:15923331; IDA PMID:7630935; TAS PMID:7630935 | involved in, IBA; IEA
- GA3OX4: acts upstream of or within, IDA PMID:16181493 | involved in, IBA; IEA
- GA2 (Terpenoid cyclases/Protein prenyltransferases superfamily protein): acts upstream of or within, IDA PMID:9536043 | involved in, IBA; IEA
- GA20OX2: acts upstream of or within, IDA PMID:7630935 | involved in, IBA; IEA
- GA3 (GA requiring 3): involved in, IDA PMID:9952446; IEA; IBA
- GA20OX4: acts upstream of or within, TAS PMID:18069939 | involved in, IBA; IEA
- KAO2 (ent-kaurenoic acid hydroxylase 2): acts upstream of or within, TAS PMID:15923331 | involved in, IEA
- ATGA2OX3: involved in, IDA PMID:7604047; IEA
- GA20OX5: acts upstream of or within, TAS PMID:18069939 | involved in, IBA; IEA
- AT2G36690 (2-oxoglutarate (2OG) and Fe(II)-dependent oxygenase superfamily protein): acts upstream of or within, IDA PMID:30992454
- Tudor2 (TUDOR-SN protein 2): acts upstream of or within, IMP PMID:20396901
- CYP88A3 (cytochrome P450, family 88, subfamily A, polypeptide 3): acts upstream of or within, TAS PMID:15923331 | involved in, IEA
- GA3OX2: acts upstream of or within, TAS PMID:15923331; IDA PMID:9836749 | involved in, IBA; IEA
- PIL5 (phytochrome interacting factor 3-like 5): acts upstream of negative effect, IMP PMID:16740147
- GA20OX1 (2-oxoglutarate (2OG) and Fe(II)-dependent oxygenase superfamily protein): acts upstream of or within, TAS PMID:15923331; IDA PMID:7630935 | involved in, IBA; IEA

Genes annotated directly: involved in, IEA (6):
ATGA2OX1 GA2OX2 GA2OX4 GA2OX6 GA2OX7 GA2OX8

GO term: gibberellin biosynthetic process
The chemical reactions and pathways resulting in the formation of gibberellin. Gibberellins are a class of highly modified terpenes that function as plant growth regulators.
Identifier: GO:0009686
Synonyms: gibberellin biosynthesis
Parent terms: is a gibberellin metabolic process; is a diterpenoid biosynthetic process; is a carboxylic acid biosynthetic process
